Gene list: megakaryocytic
Species: Homo sapiens
Database: Harmonizome dataset GeneRIF Biological Term Annotations
Set type: biological term
Association: gene-biological term associations from literature-supported statements describing functions of genes
Measurement: association by literature curation

Genes (111):
TNFRSF10B ZNF148 CD34 STMN1 YBX1 MIR34A IGF2 NUP214 WT1 NRP1 TBXA2R EGR1 NFE2 WASF3 JAK2 HOXB4 NFE2L2 CSNK2B MIR146B TP53 LIN28A PTPRA PTGIR PRMT6 TPO
PLK3 MIR17 DAB2 F2RL2 THPO MIR126 PBX1 CDC6 MEIS1 MRTFA USF1 PML TSC1 RUNX1 ZNF266 IFNG MIR223 TRIB1 SP1 PBX2 THBS1 APBB1IP NEU3 WASF1 GP1BA
KDR SELP CBS IFNB1 USF2 GNAQ P2RY12 MLLT3 SHH FLT1 PRMT1 TNFRSF11B PIK3CD IGF1R PDGFA IGF1 CD226 GSK3B CDK9 MMP9 CDA CDT1 MT2A MYH9 MTOR
SOCS3 PRKCE MIR27A GATA1 BCL2L1 CD36 THAP11 PRKCA KLF1 ZBTB16 GMNN SMAD7 ETV6 WASF2 MIR10A PDGFRA BUB1B ZFPM1 IL11 MMP14 STAT3 STAT5A SPI1 ETS1 PF4
VEGFA IL6 SET FLI1 AKT1 IFNA1 MECOM IGF2R AURKA GP6 MIR20A
